Disease: oculopharyngodistal myopathy 4
Species: Danio rerio
Database: Alliance of Genome Resources disease annotations
Description: An oculopharyngodistal myopathy that is characterized by progressive ptosis, ophthalmoparesis, facial and masseter weakness, and muscle weakness of the distal limbs and that has material basis in heterozygous trinucleotide repeat expansion (CGG) in the 5-prime untranslated region (UTR) of the RILPL1 gene on chromosome 12q24.
Identifier: DOID:0081300
Synonyms: OPDM4
Parent terms: is a autosomal dominant disease; is a oculopharyngodistal myopathy
Evidence codes: IEA electronic annotation

Associated genes (1):
- rilpl1 (Rab interacting lysosomal protein-like 1): implicated via orthology, IEA based on RILPL1 (Hsa)
